Organism: Homo sapiens
Source: miEAA, miRWalk GO mature

microRNAs (4):
- hsa-miR-192-5p
- hsa-miR-181b-5p
- hsa-miR-335-5p
- hsa-miR-484

microRNA set: GO0004971 alpha amino 3 hydroxy 5 methyl 4 isoxazole propionate selective glutamate receptor activity
